Organism: Mus musculus
Source: Alliance of Genome Resources curated wild-type expression (part 14 of 17)
Aspect: anatomical structure
Further genes annotated only to more specific terms: 3832

Genes expressed here, continued:
- Grm1: (TS26, RNA in situ) PMID:24952961; (TS24, RNA in situ) PMID:24952961; 4 more
- Mfge8: (TS28, RT-PCR) PMID:15951990; (TS26, RNA in situ) PMID:24952961; 3 more
- Srsf2: (TS27, RT-PCR) PMID:16033648; (TS28, northern) PMID:11101696; 1 more
- Lrrc49: (TS28, knock-in reporter) PMID:24194600
- Srcin1 (SRC kinase signaling inhibitor 1): (TS28, knock-in reporter) PMID:24194600; (TS28, western) PMID:25771685
- Ltb: (TS28, northern) PMID:7846035
- Mcm8: (TS23, RNA in situ) PMID:21267068
- Phaf1: (TS28, RT-PCR) PMID:15537664
- Lhx4: (TS28, RNA in situ) PMID:24952961; (TS24, RNA in situ) PMID:24952961; 3 more
- Cdc16: (TS23, western) PMID:34942119; (TS27, western) PMID:34942119; 1 more
- Gtf2e2: (TS28, knock-in reporter) PMID:24194600; (TS19, RNA in situ) PMID:24952961; 4 more
- Cxcr2: (TS20, immunohistochemistry) PMID:11444905
- Rbmx (RNA binding motif protein, X chromosome): (TS21, RT-PCR) PMID:16033648; (TS27, RT-PCR) PMID:16033648
- Hexb: (TS20, RT-PCR) PMID:17883393; (TS24, RT-PCR) PMID:17883393; 11 more
- Mapk10: (TS26, RNA in situ) PMID:24952961; (TS28, RNA in situ) PMID:24952961; 9 more
- Axin2: (TS28, RNA in situ) PMID:24952961; (TS19, RNA in situ) PMID:24952961; 9 more
- Rspo1: (TS19, RNA in situ) PMID:24952961; (TS26, RNA in situ) PMID:24952961; 4 more
- Rrp8: (TS28, knock-in reporter) PMID:24194600
- Mrpl23 (mitochondrial ribosomal protein L23): (TS28, RT-PCR) PMID:32987154; (TS28, northern) PMID:9344651
- Nectin1: (TS24, RNA in situ) PMID:24952961; (TS28, western) PMID:22118475; 8 more
- Casq1: (TS28, RT-PCR) PMID:11401431
- Prox2: (TS28, RNA in situ) PMID:24952961
- Dll4: (TS21, RNA in situ) PMID:24952961; (TS28, RNA in situ) PMID:24952961; 5 more
- Fez1: (TS19, RNA in situ) PMID:24952961; (TS26, western) PMID:18647754; 10 more
- Mrps34: (TS28, RT-PCR) PMID:32987154
- Ufd1: (TS27, RT-PCR) PMID:14614146; (TS28, RT-PCR) PMID:14614146; 4 more
- Fgf22: (TS28, RT-PCR) PMID:16470835; (TS28, knock-in reporter) PMID:24194600
- Slc2a12: (TS23, RNA in situ) PMID:21267068
- Thbs1: (TS19, RNase protection) PMID:8400410; (TS25, RNase protection) PMID:8400410; 16 more
- Bmf: (TS28, RT-PCR) PMID:24483844
- D630008O14Rik: (TS28, RT-PCR) PMID:29716997
- Atp1b3: (TS28, northern) PMID:9003452
- Bid (BH3 interacting domain death agonist): (TS20, western) PMID:11412905; (TS28, western) PMID:11412905; 5 more
- Jun: (TS26, RNA in situ) PMID:24952961; (TS28, RNA in situ) PMID:24952961; 5 more
- G3bp1 (G3BP stress granule assembly factor 1): (TS21, western) PMID:15086518; (TS28, knock-in reporter) PMID:24194600; 3 more
- Sod3 (superoxide dismutase 3, extracellular): (TS25, RNA in situ) PMID:21156216; (TS23, RNA in situ) PMID:21156216; 4 more
- Sell: (TS28, knock-in reporter) PMID:24194600
- Ddx39a: (TS28, knock-in reporter) PMID:24194600; (TS21, RT-PCR) PMID:16033648; 1 more
- Papss2: (TS21, RNA in situ) PMID:17436279
- Fbxl16: (TS28, knock-in reporter) PMID:24194600; (TS21, RNA in situ) PMID:17603280
- Ttc33: (TS23, RNA in situ) PMID:21267068
- Tlr7: (TS27, RT-PCR) PMID:22666391; (TS27, RNA in situ) PMID:22666391; 11 more
- Snord64: (TS28, northern) PMID:18166085
- Gpr22: (TS28, knock-in reporter) PMID:24194600
- Fam120b (family with sequence similarity 120, member B): (TS28, knock-in reporter) PMID:24194600; (TS28, western) PMID:17595322; 1 more
- AY036118: (TS28, RT-PCR) PMID:11740862
- Zfp395: (TS28, knock-in reporter) PMID:24194600
- Col10a1: (TS26, RT-PCR) PMID:31291246
- Lbr: (TS28, northern) PMID:18621876
- Mrpl15: (TS28, RT-PCR) PMID:32987154
- Adamtsl5: (TS28, knock-in reporter) PMID:24194600; (TS28, RT-PCR) PMID:23010571; 1 more
- Bbs5: (TS28, knock-in reporter) PMID:24194600
- H2-T23: (TS22, RT-PCR) PMID:18416856
- Tent4a: (TS28, knock-in reporter) PMID:24194600
- Mcrs1: (TS22, western) PMID:32541879; (TS28, knock-in reporter) PMID:24194600
- Ybx3: (TS17, RNA in situ) PMID:24146773
- Nrdc (nardilysin convertase): (TS28, RT-PCR) PMID:21574244; (TS22, RNA in situ) PMID:15582152; 1 more
- Musk: (TS28, RNA in situ) PMID:24952961; (TS26, RNA in situ) PMID:24952961
- Agtr1a: (TS28, RNA in situ) PMID:24952961; (TS21, RNA in situ) PMID:24952961; 5 more
- Endog: (TS28, immunohistochemistry) PMID:17762883
- Mtch2: (TS28, knock-in reporter) PMID:24194600
- Synj1: (TS17, RNA in situ) PMID:12466854; (TS23, RNA in situ) PMID:21267068; 1 more
- Thbs3: (TS23, RNA in situ) PMID:21267068; (TS26, RNase protection) PMID:8400410; 9 more
- Spic: (TS21, RNA in situ) PMID:24952961; (TS28, RNA in situ) PMID:24952961; 2 more
- Ubr1: (TS28, northern) PMID:9653112; (TS28, northern) PMID:10805755
- Mt1: (TS28, RT-PCR) PMID:27914912; (TS28, northern) PMID:8720110; 1 more
- Sprr1b: (TS28, knock-in reporter) PMID:24194600
- Rest: (TS27, RT-PCR) PMID:24861183; (TS28, knock-in reporter) PMID:24194600; 6 more
- Nup88: (TS27, RT-PCR) PMID:16033648; (TS21, RT-PCR) PMID:16033648
- Stk25: (TS23, immunohistochemistry) PMID:34518307
- Rer1: (TS28, western) PMID:30260951; (TS28, knock-in reporter) PMID:24194600
- Gne (glucosamine (UDP-N-acetyl)-2-epimerase/N-acetylmannosamine kinase): (TS28, northern) PMID:10103025; (TS28, RT-PCR) PMID:23266873
- Ccdc88a: (TS28, western) PMID:15882442
- Amph: (TS28, RT-PCR) PMID:37042948
- Anapc5: (TS23, western) PMID:34942119; (TS28, western) PMID:34942119; 1 more
- Rbfox2: (TS28, northern) PMID:9185665; (TS27, northern) PMID:9185665; 1 more
- Zcchc4: (TS21, RT-PCR) PMID:16033648; (TS27, RT-PCR) PMID:16033648
- Klhl3: (TS28, knock-in reporter) PMID:24194600
- F7: (TS28, RT-PCR)
- Pcdhac1: (TS21, RT-PCR) PMID:24698270
- Alkbh5: (TS28, RT-PCR) PMID:25519132; (TS26, RT-PCR) PMID:35874829; 1 more
- Oas1d: (TS27, RT-PCR) PMID:17567914
- Borcs5 (BLOC-1 related complex subunit 5): (TS26, western) PMID:32553155
- Zcchc17: (TS27, RT-PCR) PMID:16033648; (TS21, RT-PCR) PMID:16033648
- Tfap2b: (TS19, RNA in situ) PMID:24952961; (TS26, RNA in situ) PMID:24952961; 5 more
- Mir376b: (TS27, RT-PCR) PMID:35124003; (TS23, RT-PCR) PMID:35124003; 1 more
- Tgfa: (TS28, RT-PCR) PMID:1442934; (TS28, RT-PCR); 10 more
- Ano8: (TS22, RNA in situ) PMID:19059364; (TS21, RNA in situ) PMID:19059364; 3 more
- Gmppa: (TS28, northern) PMID:24035193
- Rnu6: (TS21, RT-PCR) PMID:29581187
- Fry: (TS28, RT-PCR) PMID:11353515
- Pspc1: (TS27, RT-PCR) PMID:16033648; (TS21, RT-PCR) PMID:16033648
- Lrfn2: (TS28, northern) PMID:16828986
- Chmp2a: (TS23, RNA in situ) PMID:21267068
- Csnk2a1 (casein kinase 2, alpha 1 polypeptide): (TS28, RNA in situ) PMID:24952961; (TS17, immunohistochemistry) PMID:8184654; 6 more
- Pfdn5 (prefoldin 5): (TS28, knock-in reporter) PMID:24194600
- Arc: (TS21, RNA in situ) PMID:24952961; (TS26, RNA in situ) PMID:24952961; 3 more
- Chdh: (TS21, RT-PCR) PMID:34702858; (TS25, RT-PCR) PMID:34702858; 4 more
- Tmem176b: (TS21, RNA in situ) PMID:14651920; (TS25, RNA in situ) PMID:14651920; 1 more
- Nfxl1: (TS26, RNA in situ) PMID:24952961; (TS28, RNA in situ) PMID:24952961; 3 more
- Mrps14: (TS28, RT-PCR) PMID:32987154
- Pank3: (TS28, knock-in reporter) PMID:24194600
- Trp63: (TS28, RT-PCR) PMID:18256694; (TS28, RT-PCR) PMID:9774969; 2 more
- Hdac2: (TS21, western) PMID:18651664; (TS21, RNA in situ) PMID:24952961; 8 more
- Ctsh: (TS28, knock-in reporter) PMID:24194600
- Gpr26 (G protein-coupled receptor 26): (TS24, RNA in situ) PMID:24952961; (TS26, RNA in situ) PMID:24952961; 2 more
- Atrnl1 (attractin like 1): (TS28, northern) PMID:14531729
- Ythdf1: (TS26, RT-PCR) PMID:35874829
- Ddah1: (TS22, RNA in situ) PMID:19757398
- Bbox1: (TS28, knock-in reporter) PMID:24194600
- Lmx1a: (TS19, RNA in situ) PMID:24952961; (TS19, RNA in situ) PMID:24146773; 5 more
- Pik3cb: (TS19, RNA in situ) PMID:24952961; (TS28, northern) PMID:11919689; 4 more
- Steap2: (TS28, knock-in reporter) PMID:24194600
- Cdk4: (TS24, northern) PMID:9052931; (TS22, RT-PCR) PMID:22072714; 11 more
- Plk4: (TS28, RT-PCR)
- Mkrn3: (TS23, RNA in situ) PMID:21267068; (TS26, northern) PMID:10508517; 1 more
- Mir875: (TS22, RT-PCR) PMID:32188878
- Cend1: (TS21, western) PMID:15548196; (TS20, immunohistochemistry) PMID:16949349; 2 more
- Rxrb: (TS28, RT-PCR) PMID:15112104; (TS28, RNA in situ) PMID:24952961; 5 more
- Il6ra: (TS28, knock-in reporter) PMID:24194600
- Phlda3 (pleckstrin homology like domain, family A, member 3): (TS22, northern) PMID:10594239; (TS28, northern) PMID:10594239; 2 more
- Pmm2: (TS25, western) PMID:16115222; (TS28, western) PMID:16115222; 2 more
- Mir221: (TS27, RT-PCR) PMID:23390134; (TS28, RT-PCR) PMID:23390134
- Skint7: (TS28, RT-PCR) PMID:18408721
- Acan: (TS21, RT-PCR) PMID:34248495; (TS27, RT-PCR) PMID:21584905; 1 more
- Rho: (TS24, RT-PCR) PMID:11803178; (TS28, RT-PCR) PMID:11803178; 1 more
- A830039N20Rik: (TS23, RNA in situ) PMID:21267068
- Ube3c: (TS28, knock-in reporter) PMID:24194600
- Csf2 (colony stimulating factor 2 (granulocyte-macrophage)): (TS25, RT-PCR) PMID:25263125
- Rasgrp2: (TS28, RT-PCR) PMID:12817022
- Slitrk5: (TS26, RNA in situ) PMID:19924824; (TS28, northern) PMID:14550773
- Cnn1: (TS28, RT-PCR) PMID:22157009
- Kif17: (TS25, western) PMID:10846156; (TS24, western) PMID:10846156; 2 more
- Evi2b: (TS17, RT-PCR) PMID:16138909; (TS20, RT-PCR) PMID:16138909; 1 more
- Sst: (TS28, RNA in situ) PMID:24952961; (TS28, western) PMID:19177517; 9 more
- Zcchc13: (TS27, RT-PCR) PMID:16033648
- Kif27 (kinesin family member 27): (TS28, northern) PMID:16459297
- Cdnf: (TS28, RT-PCR) PMID:17611540; (TS20, RT-PCR) PMID:17611540; 6 more
- Prickle2: (TS22, RT-PCR) PMID:17868671; (TS27, RNA in situ) PMID:16487141; 5 more
- Etv1: (TS26, RNA in situ) PMID:24952961; (TS28, RNA in situ) PMID:24952961; 6 more
- Gm5577: (TS23, RNA in situ) PMID:21267068
- Tbc1d1: (TS28, knock-in reporter) PMID:24194600
- Mir223hg: (TS28, RT-PCR) PMID:29716997
- Rrp1b: (TS17, RNA in situ) PMID:12466854; (TS28, RT-PCR) PMID:12466854; 2 more
- Pecam1: (TS23, immunohistochemistry) PMID:16965941; (TS28, northern) PMID:9915575; 5 more
- Cct6b: (TS28, RT-PCR) PMID:12383505
- Rhoa: (TS26, western) PMID:12897243; (TS26, western) PMID:20067919; 5 more
- Acsl4: (TS28, northern) PMID:10828604
- Atp2b1: (TS26, RNA in situ) PMID:10434059
- Iqsec3: (TS27, RT-PCR) PMID:30674481
- Prmt6: (TS27, RT-PCR) PMID:16033648; (TS20, western) PMID:30232013; 1 more
- Chek2: (TS26, RT-PCR) PMID:15893606; (TS23, RT-PCR) PMID:15893606; 2 more
- Slc19a2 (solute carrier family 19 (thiamine transporter), member 2): (TS28, RT-PCR) PMID:12031504
- Cripto (cripto, EGF-CFC family member): (TS28, northern) PMID:7881126
- Tdp2: (TS23, RNA in situ) PMID:10764746; (TS28, northern) PMID:10764746
- Gpr19: (TS28, RT-PCR); (TS28, knock-in reporter)
- Flywch1: (TS28, knock-in reporter) PMID:24194600
- Dnase1l2: (TS28, knock-in reporter) PMID:24194600
- Frmpd2: (TS23, RNA in situ) PMID:21267068
- Jmjd6: (TS24, RNA in situ) PMID:14645847; (TS28, northern) PMID:14645847; 1 more
- Lamc2: (TS27, northern) PMID:7882992; (TS28, RT-PCR) PMID:10805082
- Ccl26: (TS28, knock-in reporter) PMID:24194600
- Ptbp1: (TS28, northern) PMID:11231079; (TS21, RT-PCR) PMID:16033648; 6 more
- Kcnj2: (TS28, RT-PCR)
- Dlat: (TS22, western) PMID:39747033; (TS22, RT-PCR) PMID:39747033
- Socs1: (TS22, northern) PMID:10867663; (TS27, northern) PMID:10867663; 8 more
- Pcx: (TS28, knock-in reporter) PMID:24194600
- Sirt3: (TS28, knock-in reporter) PMID:24194600
- Setd4: (TS28, RT-PCR) PMID:12466854; (TS17, RNA in situ) PMID:12466854
- Mst1r: (TS19, RNA in situ) PMID:24952961; (TS28, RNA in situ) PMID:24952961; 4 more
- Hpn: (TS28, northern) PMID:9395459
- Rccd1 (RCC1 domain containing 1): (TS28, knock-in reporter) PMID:24194600
- Zbtb46: (TS28, knock-in reporter) PMID:24194600
- Dhx9: (TS21, RT-PCR) PMID:16033648; (TS27, RT-PCR) PMID:16033648; 1 more
- Sp8: (TS28, RNA in situ) PMID:24952961; (TS26, RNA in situ) PMID:24952961; 3 more
- Asap1: (TS28, western) PMID:31246957; (TS28, western) PMID:9819391; 2 more
- Wnt9a: (TS28, RT-PCR) PMID:11836627; (TS24, RNA in situ) PMID:24952961; 4 more
- Rbms1: (TS21, RT-PCR) PMID:16033648; (TS28, knock-in reporter) PMID:24194600; 1 more
- Serf2: (TS28, knock-in reporter) PMID:24194600; (TS28, RT-PCR) PMID:37130781; 1 more
- Acox1: (TS28, RT-PCR) PMID:10672038; (TS28, western) PMID:11171065; 19 more
- Rab13: (TS28, RT-PCR) PMID:37042948; (TS28, western) PMID:11025210
- Homer1: (TS21, RNA in situ) PMID:24952961; (TS26, RNA in situ) PMID:24952961; 3 more
- D11Pas77: (TS28, RT-PCR) PMID:12383505
- Ugt8a: (TS28, RT-PCR) PMID:11746780; (TS28, RT-PCR) PMID:17883393; 5 more
- Slc26a2: (TS28, RT-PCR)
- Brpf1: (TS28, RT-PCR) PMID:26677226; (TS28, knock-in reporter) PMID:24646517
- Znrd2: (TS28, RNA in situ) PMID:10512749; (TS21, northern) PMID:10512749; 1 more
- Khdc3: (TS28, northern) PMID:12787504
- Spi1: (TS28, knock-in reporter) PMID:24194600
- Apba1: (TS21, RNA in situ) PMID:24952961; (TS28, RNA in situ) PMID:24952961; 7 more
- Mir31: (TS28, RT-PCR) PMID:29380422; (TS28, RT-PCR) PMID:17597072; 2 more
- Bmpr1b: (TS17, RNA in situ) PMID:19393343; (TS28, northern) PMID:8140412; 3 more
- Dnajb6: (TS23, knock-in reporter) PMID:10021343; (TS23, RNA in situ) PMID:10021343; 2 more
- Kcnq1 (potassium voltage-gated channel, subfamily Q, member 1): (TS28, RT-PCR) PMID:9584186; (TS28, RT-PCR) PMID:9799609; 4 more
- Atf7ip: (TS19, RNA in situ) PMID:10777215
- Agtpbp1: (TS25, RT-PCR) PMID:16952463; (TS27, RT-PCR) PMID:16952463; 1 more
- Bmal1: (TS28, RNA in situ) PMID:24952961; (TS27, western) PMID:41501308; 9 more
- Grk5: (TS28, RT-PCR); (TS28, northern) PMID:10506199; 1 more
- Mrpl55: (TS28, RT-PCR) PMID:32987154
- Camk2n1: (TS23, RT-PCR) PMID:20693275
- Mad1l1: (TS28, RT-PCR) PMID:36357673; (TS26, RT-PCR) PMID:36357673; 4 more
- Ca12: (TS21, immunohistochemistry) PMID:16719910; (TS20, immunohistochemistry) PMID:16719910; 2 more
- Adra2c: (TS28, RT-PCR) PMID:17636168; (TS28, RNA in situ) PMID:24952961
- Tnnt1: (TS21, RNA in situ) PMID:24952961; (TS24, RNA in situ) PMID:24952961; 2 more
- Nabp2 (nucleic acid binding protein 2): (TS28, RT-PCR) PMID:23459151
- Gdpd5: (TS23, RNA in situ) PMID:21267068
- Fblim1: (TS28, northern) PMID:14757752
- Foxd4: (TS19, RNA in situ) PMID:24952961; (TS26, RNA in situ) PMID:24952961; 3 more
- Cebpg: (TS19, RNA in situ) PMID:24952961; (TS24, RNA in situ) PMID:24952961; 1 more
- Nrcam (neuronal cell adhesion molecule): (TS24, RNA in situ) PMID:24952961; (TS28, western) PMID:11329126; 4 more
- Nprl3: (TS28, northern) PMID:8838797
- Chd3 (chromodomain helicase DNA binding protein 3): (TS28, northern) PMID:9407065
- Poli (polymerase (DNA directed), iota): (TS28, knock-in reporter) PMID:24194600
- Cd55: (TS28, knock-in reporter) PMID:24194600; (TS28, RT-PCR)
- Nmnat1: (TS26, RT-PCR) PMID:23082226
- Wdr7 (WD repeat domain 7): (TS26, RT-PCR) PMID:26391954; (TS23, RNA in situ) PMID:21267068
- Arhgap20: (TS27, RT-PCR) PMID:17567914
- Blnk: (TS28, northern) PMID:9683264
- Cd72: (TS28, RNA in situ) PMID:14534257
- Apbb1ip: (TS28, northern) PMID:9407065
- St6galnac6: (TS27, RT-PCR) PMID:17883393; (TS28, RT-PCR) PMID:17883393; 4 more
- Fras1: (TS21, immunohistochemistry) PMID:24101214
- Ago2: (TS27, RT-PCR) PMID:16033648; (TS21, RT-PCR) PMID:16033648
- Itpr3: (TS26, RT-PCR) PMID:11860456; (TS24, RT-PCR) PMID:11860456; 3 more
- Tmcc1: (TS28, RT-PCR) PMID:15953540; (TS20, RNA in situ) PMID:15953540; 1 more
- Stradb: (TS23, RNA in situ) PMID:21267068
- Inpp1: (TS19, RNA in situ) PMID:24952961; (TS28, RNA in situ) PMID:24952961; 1 more
- Ubxn7: (TS28, knock-in reporter) PMID:24194600
- Pde2a: (TS23, immunohistochemistry) PMID:19506089; (TS22, western) PMID:25852085; 1 more
- Cyp17a1: (TS26, RT-PCR) PMID:34561233; (TS20, RT-PCR) PMID:34561233; 2 more
- Med6: (TS19, RNA in situ) PMID:24952961; (TS28, RNA in situ) PMID:24952961; 4 more
- 1700042O10Rik: (TS21, RT-PCR) PMID:34239874; (TS23, RT-PCR) PMID:34239874; 1 more
- Ctdp1: (TS20, immunohistochemistry) PMID:33408128; (TS28, western) PMID:33408128
- Flvcr1: (TS28, RT-PCR) PMID:23187127
- Sptb: (TS23, northern) PMID:1467942; (TS28, northern) PMID:1467942; 1 more
- Msi2: (TS20, western) PMID:11588182; (TS27, northern) PMID:11588182; 9 more
- Ifit3: (TS28, RNA in situ) PMID:24952961
- Commd9: (TS28, knock-in reporter) PMID:24194600
- Ip6k1: (TS22, RNA in situ) PMID:21122108
- Wsb1: (TS22, RNA in situ) PMID:23106268; (TS23, RNA in situ) PMID:21267068
- Otud4: (TS28, knock-in reporter) PMID:24194600
- Ppp1r11: (TS28, RT-PCR) PMID:17342733; (TS28, northern) PMID:17342733
- 1810055G02Rik: (TS23, RNA in situ) PMID:21267068
- Nacad: (TS23, RNA in situ) PMID:21267068
- Kdm6a: (TS28, northern) PMID:9499428; (TS28, northern) PMID:12023983; 6 more
- Clybl: (TS28, knock-in reporter) PMID:24194600
- Lrp2 (low density lipoprotein receptor-related protein 2): (TS28, RT-PCR) PMID:23430977
- Bcar1: (TS21, RNA in situ) PMID:24952961; (TS26, RNA in situ) PMID:24952961; 5 more
- Ltn1 (listerin E3 ubiquitin protein ligase 1): (TS28, RT-PCR) PMID:12466854; (TS17, RNA in situ) PMID:12466854
- Gnaz: (TS25, western) PMID:10480904; (TS25, RT-PCR) PMID:9593921; 5 more
- Dnmt3a: (TS19, RNA in situ) PMID:24952961; (TS26, RNA in situ) PMID:24952961; 5 more
- Cand2: (TS18, RNA in situ) PMID:12207886
- Casd1 (CAS1 domain containing 1): (TS28, RT-PCR) PMID:12840045; (TS27, RT-PCR) PMID:12840045
- Rab17: (TS28, western) PMID:22291024
- Rab24: (TS28, knock-in reporter) PMID:24194600
- Thada: (TS28, knock-in reporter) PMID:24194600
- Itgb3 (integrin beta 3): (TS24, RNA in situ) PMID:24952961; (TS19, RNA in situ) PMID:24952961; 3 more
- Ep400: (TS28, knock-in reporter) PMID:24194600
- Epha1: (TS28, RT-PCR) PMID:17039519; (TS28, RNA in situ) PMID:24952961; 2 more
- Myocd: (TS26, RT-PCR) PMID:15331365
- Neu3: (TS27, RT-PCR) PMID:17883393; (TS27, RT-PCR) PMID:19506080; 7 more
- Ptcd2: (TS27, RT-PCR) PMID:16033648; (TS21, RT-PCR) PMID:16033648
- Efemp2: (TS28, RT-PCR); (TS28, northern) PMID:10380882
- Trio: (TS23, RNA in situ) PMID:21267068; (TS24, RNA in situ) PMID:16943433; 2 more
- Mycl: (TS28, RNA in situ) PMID:24952961; (TS19, RNA in situ) PMID:24952961; 8 more
- Nrip2: (TS28, RNA in situ) PMID:24952961
- Ccr5: (TS28, RT-PCR)
- Mcidas: (TS17, RNA in situ) PMID:26882546
- Slc7a3: (TS28, northern) PMID:9334265; (TS28, RT-PCR) PMID:9334265
- Sergef: (TS23, RNA in situ) PMID:21267068
- Trdmt1: (TS28, knock-in reporter) PMID:24194600; (TS28, RNase protection) PMID:9425235
- Havcr2 (hepatitis A virus cellular receptor 2): (TS20, RT-PCR) PMID:24316337; (TS18, RT-PCR) PMID:24316337
- Mknk2: (TS28, northern) PMID:9155017
- Ccdc33: (TS28, knock-in reporter) PMID:24194600
- Col9a2: (TS21, RT-PCR) PMID:34248495; (TS28, knock-in reporter) PMID:24194600
- Sdr9c7: (TS28, northern) PMID:12234675
- Bdkrb1: (TS28, RT-PCR)
- Rorc: (TS24, RNA in situ) PMID:24952961; (TS28, RNA in situ) PMID:24952961; 2 more
- Igf2r: (TS28, northern) PMID:9268631; (TS28, northern) PMID:1319896; 5 more
- Tlr9: (TS24, RT-PCR) PMID:22666391; (TS22, RT-PCR) PMID:22666391; 10 more
- Ctdspl: (TS28, knock-in reporter) PMID:24194600
- Cnr1: (TS21, RNA in situ) PMID:24952961; (TS28, RT-PCR); 7 more
- Csnk1a1: (TS28, RNA in situ) PMID:24952961; (TS21, RNA in situ) PMID:24952961; 3 more
- Fat1 (FAT atypical cadherin 1): (TS28, RNA in situ) PMID:24952961; (TS24, RNA in situ) PMID:24952961; 4 more
- Fen1: (TS28, RT-PCR) PMID:15967598
- Cyp1b1 (cytochrome P450, family 1, subfamily b, polypeptide 1): (TS28, RT-PCR) PMID:15752708; (TS28, RT-PCR) PMID:12745259
- Slc39a7: (TS28, RT-PCR) PMID:15112104; (TS28, knock-in reporter) PMID:24194600
- Lgr4: (TS28, northern) PMID:11401528
- Pou6f1: (TS26, RNA in situ) PMID:24952961; (TS23, RNA in situ) PMID:21267068; 5 more
- Scap: (TS22, RNA in situ) PMID:15582152; (TS24, RNA in situ) PMID:15582152
- Foxa1: (TS19, RNA in situ) PMID:24952961; (TS21, RNA in situ) PMID:24952961; 6 more
- Uncx: (TS26, RNA in situ) PMID:24952961; (TS28, RNA in situ) PMID:24952961; 5 more
- Ndel1: (TS19, RNA in situ) PMID:24952961; (TS28, western) PMID:22114287; 10 more
- Iqgap1 (IQ motif containing GTPase activating protein 1): (TS23, RNA in situ) PMID:15457341
- Rfng: (TS28, northern) PMID:10341080
- Tnfaip1: (TS27, western) PMID:25888806; (TS22, western) PMID:25888806; 3 more
- Gfra2: (TS28, RNA in situ) PMID:24952961; (TS26, RNA in situ) PMID:24952961; 4 more
- Mbtd1: (TS28, northern) PMID:21252303
- Lsm3: (TS21, RT-PCR) PMID:16033648; (TS27, RT-PCR) PMID:16033648
- Ppp1r21 (protein phosphatase 1, regulatory subunit 21): (TS23, RNA in situ) PMID:21267068
- Morc3: (TS28, RT-PCR) PMID:12466854; (TS17, RNA in situ) PMID:12466854
- Mctp1: (TS28, RT-PCR) PMID:30217595
- Mbnl1: (TS28, western) PMID:22846424; (TS28, northern) PMID:12915312; 2 more
- Esyt3: (TS28, knock-in reporter) PMID:24194600; (TS28, RT-PCR) PMID:27399837; 1 more
- Chaf1b: (TS28, RT-PCR) PMID:12466854; (TS17, RNA in situ) PMID:12466854
- Mmp24: (TS28, RT-PCR) PMID:10085137; (TS23, RNA in situ) PMID:21267068; 3 more
- Plxnb1 (plexin B1): (TS19, RNA in situ) PMID:24952961; (TS24, RNA in situ) PMID:24952961; 3 more
- Flvcr2: (TS28, RNA in situ) PMID:20206334
- Trim32: (TS28, RT-PCR) PMID:23828567; (TS28, western) PMID:23828567; 1 more
- Ubtf: (TS26, RNA in situ) PMID:24952961; (TS28, RNA in situ) PMID:24952961; 3 more
- Ripor2: (TS28, RT-PCR) PMID:24958875; (TS23, RT-PCR) PMID:24958875
- Pycard: (TS28, northern) PMID:11139337
- Kcnip3: (TS23, RT-PCR) PMID:16112838; (TS21, RT-PCR) PMID:16112838; 7 more
- Hey2: (TS26, RNA in situ) PMID:24952961; (TS23, northern) PMID:12947105; 12 more
- Piga (phosphatidylinositol glycan anchor biosynthesis, class A): (TS19, RNA in situ) PMID:31232685
- Tff2: (TS17, RNA in situ) PMID:12466854
- Grin2c (glutamate receptor, ionotropic, NMDA2C (epsilon 3)): (TS24, RNA in situ) PMID:24952961; (TS28, RNA in situ) PMID:24952961; 4 more
- Thoc2l: (TS24, RNA in situ) PMID:15582152; (TS22, RNA in situ) PMID:15582152
- Strn3: (TS28, knock-in reporter) PMID:24194600
- Acsm2: (TS28, knock-in reporter) PMID:24194600
- Nob1: (TS23, RNA in situ) PMID:21267068
- Mir29b-1: (TS23, northern) PMID:15845075; (TS21, northern) PMID:15845075; 5 more
- Rbl1: (TS19, RT-PCR) PMID:18655203; (TS19, western) PMID:21172336; 6 more
- Cd2bp2: (TS28, RT-PCR) PMID:26082520; (TS28, western) PMID:26082520
- Tle3: (TS26, RNA in situ) PMID:24952961; (TS19, RNA in situ) PMID:24952961; 3 more
- Foxn3: (TS28, RT-PCR) PMID:20691664; (TS19, knock-in reporter) PMID:20691664; 6 more
- Dtx4: (TS24, RNA in situ) PMID:24952961; (TS26, RNA in situ) PMID:24952961; 3 more
- Zic3: (TS27, RNase protection) PMID:8557628; (TS19, RNA in situ) PMID:26294094; 13 more
- Msn: (TS28, knock-in reporter) PMID:24194600
- Dlg4: (TS21, RNA in situ) PMID:24952961; (TS20, western) PMID:25698751; 32 more
- Gnb1l (guanine nucleotide binding protein (G protein), beta polypeptide 1-like): (TS27, RT-PCR) PMID:14614146; (TS20, RT-PCR) PMID:14614146; 5 more
- Dctn2: (TS28, western) PMID:16123238; (TS28, knock-in reporter) PMID:24194600
- Hoxb5: (TS24, RNA in situ) PMID:24952961; (TS28, RT-PCR); 4 more
- Sbf2: (TS18, RNA in situ) PMID:16750429; (TS20, RNA in situ) PMID:16750429; 1 more
- Fcamr (Fc receptor, IgA, IgM, high affinity): (TS28, immunohistochemistry) PMID:29507409
- Zfp488: (TS28, northern) PMID:16908628; (TS26, RNA in situ) PMID:24952961; 3 more
- Sntb1: (TS26, RNA in situ) PMID:24952961; (TS28, RNA in situ) PMID:24952961; 3 more
- Oxt: (TS26, RNA in situ) PMID:24952961; (TS24, RNA in situ) PMID:24952961; 1 more
- Slc40a1: (TS24, RNA in situ) PMID:24952961; (TS26, RNA in situ) PMID:24952961; 6 more
- Tenm2: (TS19, RNA in situ) PMID:19563800
- A2ml1: (TS28, RT-PCR) PMID:30899053
- Ube2q1: (TS28, RT-PCR) PMID:23108111
- Scn11a: (TS28, RT-PCR)
- Pofut1 (protein O-fucosyltransferase 1): (TS28, RT-PCR) PMID:18775496; (TS19, RT-PCR) PMID:18775496; 6 more
- Cd2ap: (TS28, western) PMID:18177421
- Laptm4a: (TS28, RT-PCR)
- Acaa1a: (TS27, northern) PMID:11171065; (TS28, northern) PMID:11171065; 8 more
- Marchf7: (TS24, RNA in situ) PMID:15582152; (TS22, RNA in situ) PMID:15582152
- Mcts2: (TS20, RT-PCR) PMID:24063864; (TS23, RT-PCR) PMID:24063864; 1 more
- Gabrg3: (TS28, RNA in situ) PMID:24952961; (TS26, RNA in situ) PMID:24952961; 2 more
- Snrpn: (TS26, northern) PMID:10508517; (TS28, RT-PCR) PMID:18166085; 1 more
- Lep: (TS28, RT-PCR)
- Smad1 (SMAD family member 1): (TS19, RNA in situ) PMID:24952961; (TS28, RNA in situ) PMID:24952961; 4 more
- Tpp1 (tripeptidyl peptidase I): (TS28, RT-PCR); (TS28, knock-in reporter)
- Gpr20: (TS28, knock-in reporter) PMID:24194600
- Abhd8 (abhydrolase domain containing 8): (TS28, knock-in reporter) PMID:24194600
- Masp1 (MBL associated serine protease 1): (TS28, knock-in reporter) PMID:24194600; (TS26, immunohistochemistry) PMID:28462915
- Brd2 (bromodomain containing 2): (TS28, northern) PMID:9811568
- Rmc1: (TS28, northern) PMID:9211850
- Ppp2r5c: (TS27, RT-PCR) PMID:16309881; (TS28, RT-PCR) PMID:16309881; 2 more
- Pdhx: (TS23, RNA in situ) PMID:10568747; (TS28, northern) PMID:10568747
- Bpnt2: (TS26, knock-in reporter) PMID:18695242
- Gbx1: (TS28, RNA in situ) PMID:24952961; (TS28, knock-in reporter) PMID:24194600; 5 more
- Retreg3: (TS22, RNA in situ) PMID:19838196; (TS28, northern) PMID:19838196
- Podxl2: (TS26, RNA in situ) PMID:15953540; (TS28, RT-PCR) PMID:15953540
- Mylk: (TS24, RNA in situ) PMID:24952961; (TS26, RNA in situ) PMID:24952961; 3 more
- Sytl2: (TS28, RT-PCR) PMID:11243866; (TS28, RT-PCR) PMID:11327731
- Arf6: (TS21, western) PMID:21069828; (TS26, RNA in situ) PMID:24952961; 5 more
- Kcnab1: (TS24, RNA in situ) PMID:24952961; (TS28, RNA in situ) PMID:24952961; 3 more
- Grin2d: (TS19, RNA in situ) PMID:24952961; (TS26, western) PMID:23641686; 3 more
- Rasip1 (Ras interacting protein 1): (TS26, RT-PCR) PMID:18483404
- Bloc1s2: (TS27, western) PMID:27719760
- Lef1: (TS19, RNA in situ) PMID:24146773; (TS17, RNA in situ) PMID:24146773
- Aopep: (TS28, knock-in reporter) PMID:24194600; (TS28, northern) PMID:17803194
- Vps9d1: (TS23, RNA in situ) PMID:21267068; (TS28, knock-in reporter) PMID:24194600
- Smarcc1: (TS28, western) PMID:9843504
- Naip2: (TS28, RT-PCR) PMID:11030753
- Sf3b1: (TS21, RT-PCR) PMID:16033648; (TS27, RT-PCR) PMID:16033648
- 2810429I04Rik: (TS27, RT-PCR) PMID:30553885
- Gria1 (glutamate receptor, ionotropic, AMPA1 (alpha 1)): (TS26, RNA in situ) PMID:24952961; (TS24, RNA in situ) PMID:24952961; 12 more
- Prdx3: (TS28, RT-PCR)
- Ano10: (TS20, RNA in situ) PMID:19059364; (TS21, RNA in situ) PMID:19059364; 2 more
- Slc4a2: (TS22, immunohistochemistry) PMID:26110920; (TS28, immunohistochemistry) PMID:26110920; 1 more
- Glce: (TS22, RNA in situ) PMID:15582152; (TS24, RNA in situ) PMID:15582152
- Dld: (TS22, western) PMID:39747033; (TS22, RT-PCR) PMID:39747033
- E2f5 (E2F transcription factor 5): (TS28, RT-PCR) PMID:24982181; (TS21, western) PMID:16172982; 16 more
- A130023I24Rik: (TS23, RNA in situ) PMID:21267068
- Gcat: (TS21, western) PMID:29323231; (TS20, western) PMID:29323231; 1 more
- F2: (TS28, RT-PCR) PMID:15265030
- Ptn: (TS28, immunohistochemistry) PMID:22382872; (TS28, western) PMID:22382872; 6 more
- Spry4 (sprouty RTK signaling antagonist 4): (TS23, RNA in situ) PMID:21267068; (TS28, northern) PMID:10498682
- Prmt3: (TS27, RT-PCR) PMID:16033648; (TS21, RT-PCR) PMID:16033648; 1 more
- Timp2: (TS23, RT-PCR) PMID:11988080; (TS28, western) PMID:16985004; 10 more
- Atoh8: (TS20, knock-in reporter) PMID:23836893; (TS28, northern) PMID:16937370; 1 more
- Col4a3: (TS21, RT-PCR) PMID:16033648; (TS27, RT-PCR) PMID:16033648
- Ephb4: (TS28, RT-PCR); (TS28, northern) PMID:7478528; 5 more
- Syt16: (TS23, RNA in situ) PMID:21267068
- Lhpp: (TS22, western) PMID:36460727; (TS28, western) PMID:36460727; 3 more
- Klk6: (TS28, western) PMID:11950511; (TS28, RT-PCR) PMID:11950511; 1 more
- Col1a2: (TS21, RT-PCR) PMID:34248495; (TS23, RT-PCR) PMID:19121369; 1 more
- Emc8: (TS28, knock-in reporter) PMID:24194600; (TS23, RNA in situ) PMID:21267068
- Usp25: (TS28, northern) PMID:10644437; (TS28, RT-PCR) PMID:12466854; 2 more
- Csnk2a2: (TS24, RNA in situ) PMID:24952961; (TS26, RNA in situ) PMID:24952961; 2 more
- Ngef: (TS19, RNA in situ) PMID:24952961; (TS28, northern) PMID:10777665; 7 more
- Enox1: (TS23, RNA in situ) PMID:21267068; (TS28, knock-in reporter) PMID:24194600
- Bzw2: (TS28, knock-in reporter) PMID:24194600
- Btbd8: (TS28, western) PMID:29262337
- Chic2: (TS28, knock-in reporter) PMID:24194600
- Scn2a (sodium channel, voltage-gated, type II, alpha): (TS26, RT-PCR) PMID:31691806; (TS23, northern) PMID:1376448; 2 more
- Trps1: (TS17, RNA in situ) PMID:18054290; (TS17, RNA in situ) PMID:14516672; 9 more
- Sh3bgrl2: (TS28, RNA in situ) PMID:24952961; (TS19, RNA in situ) PMID:24952961; 3 more
- H2-Q4: (TS22, RT-PCR) PMID:18416856
- Sim1: (TS21, RNA in situ) PMID:24952961; (TS19, RNA in situ) PMID:24952961; 4 more
- Cd68: (TS22, RNA in situ) PMID:15582152; (TS24, RNA in situ) PMID:15582152
- Foxo3: (TS28, northern) PMID:10880363; (TS28, knock-in reporter) PMID:24194600; 6 more
- Tpi1 (triosephosphate isomerase 1): (TS28, northern) PMID:2891503
- Xist (inactive X specific transcripts): (TS24, RT-PCR) PMID:11223410; (TS27, RT-PCR) PMID:11223410; 2 more
- L3mbtl2: (TS28, northern) PMID:22770845; (TS28, northern) PMID:14597177
- Mettl14: (TS26, RT-PCR) PMID:35874829; (TS26, western) PMID:35874829
- Pcdhb13: (TS20, RT-PCR) PMID:18279309; (TS26, RT-PCR) PMID:18279309; 5 more
- Neurl1b: (TS28, northern) PMID:17003037; (TS21, RT-PCR) PMID:19723503; 2 more
- Foxq1: (TS23, RNA in situ) PMID:21122108; (TS22, RNA in situ) PMID:21122108
- Inpp5f: (TS20, RNA in situ) PMID:15964807; (TS27, RT-PCR) PMID:15964807; 11 more
- Trerf1: (TS22, RNA in situ) PMID:21122108; (TS28, northern) PMID:12556907; 1 more
- Larp7: (TS28, RT-PCR) PMID:8842733; (TS28, RT-PCR) PMID:29091296; 6 more
- Bnc2: (TS21, RNA in situ) PMID:31051115
- Cluh: (TS26, western) PMID:28188211
- Fbln7: (TS28, knock-in reporter) PMID:24194600
- C2cd3: (TS19, western) PMID:34211969; (TS19, knock-in reporter) PMID:34211969
- Gpatch3: (TS23, RNA in situ) PMID:21267068
- Foxd3: (TS24, RNA in situ) PMID:24952961; (TS19, RNA in situ) PMID:24952961; 3 more
- Snapc1 (small nuclear RNA activating complex, polypeptide 1): (TS28, knock-in reporter) PMID:24194600

Structure: brain
Identifier: EMAPA:16894
Parent terms: is a organ; part of central nervous system; part of head
Child terms with annotated genes: forebrain (9265); hindbrain (7018); midbrain (5710); brain venous system (4); brain meninges (305); brain ventricle (649); brain floor plate (10); brainstem (2765); brain ventricular layer (3784); brain marginal layer (11); brain mantle layer (42); choroid plexus (2708); brain subventricular zone (1341); midbrain-hindbrain junction (202); brain blood vessel (87); brain ependyma (126); brain gray matter (7433); brain vascular element (180); brain white matter (337); circumventricular organ (13); forebrain-midbrain boundary region (1002); brain roof plate (1935); brain ventricle and choroid plexus (2866); neuromere (282)
